serous cystadenocarcinoma
Homo sapiens, Rat Genome Database disease ontology annotations

A cystadenocarcinoma that derives from epithelial cells originating in glandular tissue forming serous lesions.

Identifier: DOID:3114
Synonyms: serous adenocarcinoma; serous carcinoma; serous cystadenocarcinomas; serous papillary cystadenocarcinoma ovary
Parent terms: is a cystadenocarcinoma
Child terms with annotated genes: ovary serous adenocarcinoma (11715); endometrial serous adenocarcinoma (2)
Further genes annotated only to more specific terms: 11712
Evidence codes: IAGP association of genotype and phenotype; IEP expression pattern

Genes annotated directly (5):
- TP53 (tumor protein p53): disease progression, IEP PMID:16012716
- LHCGR (luteinizing hormone/choriogonadotropin receptor): IEP PMID:11994539
- XPC (XPC complex subunit, DNA damage recognition and repair factor): disease progression, IAGP PMID:21751198
- CDKN1A (cyclin dependent kinase inhibitor 1A): disease progression, IEP PMID:16012716
- SGK1 (serum/glucocorticoid regulated kinase 1): IEP PMID:11994539
